Organism: Pseudomonas aeruginosa PAO1
Source: Gene Ontology annotations
Aspect: biological process
Evidence codes: IBA biological aspect of ancestor

Genes annotated directly (1):
- pdxB (erythronate-4-phosphate dehydrogenase): involved in, IBA

GO term: 'de novo' pyridoxal 5'-phosphate biosynthetic process
The chemical reactions and pathways resulting in the formation of pyridoxal 5'-phosphate, the active form of vitamin B6, from simpler components.
Identifier: GO:0036001
Synonyms: 'de novo' PLP biosynthesis; 'de novo' pyridoxal 5'-phosphate anabolism; 'de novo' pyridoxal 5'-phosphate biosynthesis; 'de novo' pyridoxal 5'-phosphate formation; 'de novo' pyridoxal 5'-phosphate synthesis
Parent terms: is a pyridoxal 5'-phosphate biosynthetic process
